Cell type: Fibroblast, Intestine
Species: Homo sapiens
Database: CellMarker 2.0
Cell Ontology: CL:0000057
Papers: Novel mechanisms and clinical trial endpoints in intestinal fibrosis. Immunological reviews 2021 (PMID 33993489)
Tissue: Intestine
Condition: normal

Marker genes (1):
- THY1 (Thy-1 cell surface antigen): reported as CD90; experiment (PMID 33993489)
